Gene list: regulation of fibroblast migration
Species: Homo sapiens
Database: Harmonizome dataset GO Biological Process Annotations 2023
Description: Any process that modulates the rate, frequency or extent of fibroblast cell migration. Fibroblast cell migration is accomplished by extension and retraction of a pseudopodium. (Gene Ontology, GO_0010762)
Link: http://amigo.geneontology.org/amigo/term/GO_0010762
Set type: biological process
Association: gene-biological process associations from curated gene annotations
Measurement: association by literature curation

Genes (21):
- PRR5L (proline rich 5 like)
- GNA12 (G protein subunit alpha 12)
- TGFB1 (transforming growth factor beta 1)
- ITGB1BP1 (integrin subunit beta 1 binding protein 1)
- RAC1 (Rac family small GTPase 1)
- PTK2 (protein tyrosine kinase 2)
- APPL1 (adaptor protein, phosphotyrosine interacting with PH domain and leucine zipper 1)
- RFFL (ring finger and FYVE like domain containing E3 ubiquitin protein ligase)
- ITGB1 (integrin subunit beta 1)
- CORO1C (coronin 1C)
- DDR2 (discoidin domain receptor tyrosine kinase 2)
- HYAL2 (hyaluronidase 2)
- THBS1 (thrombospondin 1)
- DMTN (dematin actin binding protein)
- ARHGEF7 (Rho guanine nucleotide exchange factor 7)
- APLP2 (amyloid beta precursor like protein 2)
- MACIR (macrophage immunometabolism regulator)
- CLN3 (CLN3 lysosomal/endosomal transmembrane protein, battenin)
- PRKCE (protein kinase C epsilon)
- FGF2 (fibroblast growth factor 2)
- HAS1 (hyaluronan synthase 1)
